Niemann-Pick Disease, Type C
Homo sapiens, DisGeNET, all sources

UMLS: C0220756
Class: Disease or Syndrome

Score 0.3 or more (2):
NPC1, LIPA

Score 0.1 to 0.3 (2):
- NPC2 (NPC intracellular cholesterol transporter 2)
- PDLIM7 (PDZ and LIM domain 7)

Score below 0.1, mostly text-mined (197):
APP, SMPD1, ABCA1, PSMB9, CDKN2A, CHIT1, TNF, RASSF1, ATM, ERCC1, ERCC2, FCER2, IFNG, LAMP1, LDLR, MAPT, PTCH1, CCL2, SOX2, TP53, VEGFA, BACE1, CD274, LINC01193, H3P10,
ALB, ANXA1, ANXA6, APC, APOD, APOE, ARF6, ATP7B, B2M, BCL2, BMP2, BSG, CALCR, CALR, CASP8, CAV1, CCK, SCARB1, CD40, CD58, CDH1, CDK5, CDKN2B, CKS1B, CP,
CPT1A, CRP, CTLA4, CTNNB1, DAP, DAPK1, TYMP, S1PR3, EGR1, EPHA2, EIF4E, FASN, FCN2, FGF2, FOXM1, FOS, FOSB, XRCC6, GBA1, GCHFR, GFAP, HCRT, HDAC2, HLA-A, HOXC6,
HSPB1, HSP90AA1, IGFBP6, IL1A, IL1B, IL12A, IL17A, JAK2, JUN, JUNB, JUND, LGALS9, MGMT, MLH1, MMP1, MNAT1, MYC, NBN, OSM, OTC, PAK1, ABCB1, PIK3CA, POU5F1, PTK2,
PTPN6, PTPN12, PVALB, PLAAT4, RBM3, RELA, REST, SATB1, CCL5, CCL18, SFRP1, SLC6A8, SLPI, STAR, STAT3, SYT1, TRBV20OR9-2, TERT, TGFBR1, THBS1, TP73, TRAF1, UBE2N, UGCG, VHL,
VIM, VIP, ZNF154, BSND, ARID1A, ULK1, NR0B2, BECN1, CDK5R1, PER2, ST3GAL5, SPHK1, CD163, RAB9A, SCO2, HDAC6, POSTN, WIF1, CUL9, NBEAL2, SIRT1, TARDBP, SRRM2, SEZ6L, ARL2BP,
RIGI, TRIM29, DKK3, PDCD4, TMEM97, FOXP3, ZMYND10, GDE1, RTRAF, NLK, OTUD4, NLRP2, LPAR5, GBA2, OVOL2, NEUROG2, ROBO3, GORASP1, WNK1, SPNS1, HAVCR2, FATE1, SCGB3A1, CDCA5, SEZ6,
OSCP1, CKS1BP7, ARHGAP42, APOBEC3A, NPB, NEGR1, NPCA1, H19, STPG4, CELIAC2, MIR10B, MIR130A, MIR185, MIR203A, MIR31, POU5F1P3, POU5F1P4, UCA1, MIR663A, APOBEC3A_B, UPK3B, CNE-2
